Organism: Homo sapiens
Source: miEAA, GO Annotations indirect mature

microRNAs (1):
hsa-miR-335-5p

microRNA set: opsonin receptor activity (GO:0001847)
